Organism: Homo sapiens
Source: Gene Ontology annotations
Aspect: molecular function
Evidence codes: IEA electronic annotation; ISS sequence or structural similarity

Genes annotated directly (1):
- ITGAV (integrin subunit alpha V): contributes to, ISS; IEA

Further genes annotated to more specific terms (20):
- ITGAM (integrin subunit alpha M)
- CFHR2 (complement factor H related 2)
- C4A (complement C4A (Chido/Rodgers blood group))
- CFH (complement factor H)
- CALR (calreticulin)
- CRP (C-reactive protein)
- C1QBP (complement C1q binding protein)
- ITGB2 (integrin subunit beta 2)
- APCS (amyloid P component, serum)
- CR1 (complement C3b/C4b receptor 1 (Knops blood group))
- VSIG4 (V-set and immunoglobulin domain containing 4)
- MEGF10 (multiple EGF like domains 10)
- CFHR4 (complement factor H related 4)
- CFHR1 (complement factor H related 1)
- MASP2 (MBL associated serine protease 2)
- CD93 (CD93 molecule)
- PHB1 (prohibitin 1)
- CFHR5 (complement factor H related 5)
- PTX3 (pentraxin 3)
- CFHR3 (complement factor H related 3)

GO term: opsonin binding
Binding to an opsonin, such as a complement component or antibody, deposited on the surface of a bacteria, virus, immune complex, or other particulate material.
Identifier: GO:0001846
Parent terms: is a protein binding
Child terms with annotated genes: complement component C1q complex binding (8); complement component C3b binding (11); complement component C4b binding (2)
